GO term: negative regulation of T cell proliferation
Species: Homo sapiens
Database: Gene Ontology annotations
Description: Any process that stops, prevents or reduces the rate or extent of T cell proliferation.
Identifier: GO:0042130
Synonyms: down regulation of T cell proliferation; down-regulation of T cell proliferation; downregulation of T cell proliferation; negative regulation of T lymphocyte proliferation; negative regulation of T-cell proliferation; negative regulation of T-lymphocyte proliferation
Parent terms: is a regulation of T cell proliferation; is a negative regulation of lymphocyte proliferation; is a negative regulation of T cell activation
Regulates: negatively regulates T cell proliferation
Child terms with annotated genes: negative regulation of immature T cell proliferation (5); negative regulation of activated T cell proliferation (14); negative regulation of alpha-beta T cell proliferation (12)
Aspect: biological process
Evidence codes: IBA biological aspect of ancestor; IDA direct assay; IEA electronic annotation; IMP mutant phenotype; ISS sequence or structural similarity; NAS non-traceable author statement; TAS traceable author statement

Genes annotated directly (24):
- ARG1 (arginase 1): involved in, IDA PMID:16709924; IBA
- BTLA (B and T lymphocyte associated): involved in, IDA PMID:15568026; IEA
- CEBPB (CCAAT enhancer binding protein beta): involved in, ISS; IEA
- CR1 (complement C3b/C4b receptor 1 (Knops blood group)): involved in, IDA (occurs in T cell) PMID:16360013
- DLG5 (discs large MAGUK scaffold protein 5): involved in, IMP PMID:28169360
- FOXP3 (forkhead box P3): involved in, IDA PMID:15466453; IMP PMID:21458306; IMP PMID:23169781
- GLMN (glomulin): involved in, IDA PMID:12604780
- GPNMB (glycoprotein nmb): involved in, IDA PMID:19350579
- HLA-DRB1 (major histocompatibility complex, class II, DR beta 1): involved in, IMP PMID:15795121
- HLA-E (major histocompatibility complex, class I, E): involved in, IDA PMID:20195504
- HLA-G (major histocompatibility complex, class I, G): involved in, IDA PMID:20702625
- IL10 (interleukin 10): involved in, NAS PMID:14971032; NAS PMID:8499633
- IL4I1 (interleukin 4 induced 1): involved in, IMP PMID:17356132
- LILRB1 (leukocyte immunoglobulin like receptor B1): involved in, IDA PMID:15585844
- LILRB2 (leukocyte immunoglobulin like receptor B2): involved in, IMP PMID:14971032; IMP (occurs in endothelial cell; part of interleukin-10-mediated signaling pathway) PMID:17163451; IDA PMID:19124746; IDA PMID:20702625
- LILRB4 (leukocyte immunoglobulin like receptor B4): involved in, IMP (occurs in peripheral blood mononuclear cell; part of interleukin-10-mediated signaling pathway; occurs in endothelial cell; part of interleukin-10-mediated signaling pathway) PMID:17163451
- PTPN11 (protein tyrosine phosphatase non-receptor type 11): involved in, IDA PMID:15568026
- RIPOR2 (RHO family interacting cell polarization regulator 2): involved in, IMP PMID:27556504; TAS PMID:27556504
- SDC4 (syndecan 4): involved in, IMP PMID:19350579
- SPN (sialophorin): involved in, ISS
- TNFRSF14 (TNF receptor superfamily member 14): involved in, IDA PMID:15568026
- TNFRSF21 (TNF receptor superfamily member 21): involved in, ISS; IBA; IEA
- VSIG4 (V-set and immunoglobulin domain containing 4): involved in, IEA; IBA
- VTCN1 (V-set domain containing T cell activation inhibitor 1): involved in, IMP PMID:16606666

Genes annotated directly: involved in, IBA (4):
PLA2G5, PLA2G2D, PLA2G2A, PLA2G2F

Genes annotated directly: involved in, IEA (5):
PDCD1LG2 HAVCR2 CTLA4 CD274 FOXJ1

Further genes annotated to more specific terms (23):
- XCL1 (X-C motif chemokine ligand 1)
- LGALS9 (galectin 9)
- BTN2A2 (butyrophilin subfamily 2 member A2)
- CRTAM (cytotoxic and regulatory T cell molecule)
- ZBTB7B (zinc finger and BTB domain containing 7B)
- LAPTM5 (lysosomal protein transmembrane 5)
- PRNP (prion protein (Kanno blood group))
- GNRH1 (gonadotropin releasing hormone 1)
- CDKN2A (cyclin dependent kinase inhibitor 2A)
- LGALS9C (galectin 9C)
- IHH (Indian hedgehog signaling molecule)
- TMEM131L (transmembrane 131 like)
- MIR181C (microRNA 181c)
- SLC4A2 (solute carrier family 4 member 2)
- TARM1 (T cell-interacting, activating receptor on myeloid cells 1)
- PRKAR1A (protein kinase cAMP-dependent type I regulatory subunit alpha)
- VSIR (V-set immunoregulatory receptor)
- BMP4 (bone morphogenetic protein 4)
- LGALS9B (galectin 9B)
- ARG2 (arginase 2)
- RC3H1 (ring finger and CCCH-type domains 1)
- SCRIB (scribble planar cell polarity protein)
- TWSG1 (twisted gastrulation BMP signaling modulator 1)
